Smooth muscle cell, Blood, Esophageal Squamous Cell Carcinoma
Homo sapiens, CellMarker 2.0

Cell Ontology: CL:0000192
Papers: Integrated single-cell transcriptome analysis reveals heterogeneity of esophageal squamous cell carcinoma microenvironment. Nature communications 2021 (PMID 34921160)
Tissue: Blood
Condition: Esophageal Squamous Cell Carcinoma

Marker genes (2):
- CNN1 (calponin 1): experiment (PMID 34921160)
- TAGLN (transgelin): experiment (PMID 34921160)
